# VITAMIN D-DEPENDENT RICKETS, TYPE 3

Organism: Rattus norvegicus
Source: Rat Genome Database disease ontology annotations
Evidence codes: ISO sequence orthology

An autosomal disease characterized by early-onset rickets, reduced serum levels of the vitamin D metabolites 25-hydroxyvitamin D and 1,25-dihydroxyvitamin D, and deficient responsiveness to the parent molecule as well as activated forms of vitamin D.

Genes annotated directly (1):
- Cyp3a2 (cytochrome P450, family 3, subfamily a, polypeptide 2): ISO from OMIM; ISO from ClinVar PMID:25741868

Identifier: DOID:9004506
Synonyms: VDDR3; Vitamin D-Dependent Rickets 3; Vitamin D-dependent rickets-3
Parent terms: is a vitamin D-dependent rickets
